Gene list: MP_ABNORMAL_CORONARY_SINUS_CONNECTION
Species: Mus musculus
Database: MSigDB 2026.2.Mm, Mammalian Phenotype Ontology
Description: any anomaly in the attachment of the coronary sinus to the cardiac veins or heart
Exact source: MP:0013975

Members (13):
- Plxnd1 (plexin D1)
- Atp11a (ATPase, class VI, type 11A)
- Cog6 (component of oligomeric golgi complex 6)
- Coro1c (coronin, actin binding protein 1C)
- Traf6 (TNF receptor-associated factor 6)
- Prmt7 (protein arginine N-methyltransferase 7)
- Actn4 (actinin alpha 4)
- Rpgrip1l (Rpgrip1-like)
- Slc5a7 (solute carrier family 5 (choline transporter), member 7)
- Zmynd11 (zinc finger, MYND domain containing 11)
- Cmip (c-Maf inducing protein)
- Anks6 (ankyrin repeat and sterile alpha motif domain containing 6)
- Syt1 (synaptotagmin I)
